Organism: Homo sapiens
Source: Gene Ontology annotations
Aspect: cellular component
Evidence codes: IBA biological aspect of ancestor; IDA direct assay; IEA electronic annotation; IPI physical interaction; NAS non-traceable author statement

Genes annotated directly (30):
- UFD1 (ubiquitin recognition factor in ER associated degradation 1): part of, NAS PMID:28819009; NAS PMID:33712450; NAS PMID:39329031
- AFG2B: part of, IPI PMID:38554706
- CINP (cyclin dependent kinase 2 interacting protein): part of, IPI PMID:38554706
- DERL1 (derlin 1): part of, IPI PMID:37831771
- VCP (valosin containing protein): part of, IPI PMID:16275660; IPI PMID:18656546; IPI PMID:19818707; IPI PMID:19887378; 9 more
- NSFL1C (NSFL1 cofactor): part of, IBA
- UBXN2A (UBX domain protein 2A): part of, IPI PMID:29997244; IBA
- AFG2A: part of, IPI PMID:38554706
- NPLOC4 (NPL4 homolog, ubiquitin recognition factor): part of, NAS PMID:28819009; NAS PMID:33712450; NAS PMID:39329031
- BPTF (bromodomain PHD finger transcription factor): part of, IDA PMID:14609955
- AMFR (autocrine motility factor receptor): part of, IPI PMID:16275660
- RBBP7 (RB binding protein 7, chromatin remodeling factor): part of, IDA PMID:14609955
- VPS4A (vacuolar protein sorting 4 homolog A): part of, NAS PMID:19278657
- UBXN1 (UBX domain protein 1): part of, NAS PMID:33712450
- SMARCA1: part of, IDA PMID:14609955
- UBXN6 (UBX domain protein 6): part of, IPI PMID:18656546
- UBXN7 (UBX domain protein 7): part of, NAS PMID:39329031
- PEX6 (peroxisomal biogenesis factor 6): part of, IPI PMID:16257970
- VCPIP1 (valosin containing protein interacting protein 1): part of, NAS PMID:24163436
- VPS4B (vacuolar protein sorting 4 homolog B): part of, NAS PMID:19278657
- FAF2 (Fas associated factor family member 2): part of, NAS PMID:28819009
- UBXN2B (UBX domain protein 2B): part of, IPI PMID:33058883; IBA
- PEX1 (peroxisomal biogenesis factor 1): part of, IPI PMID:16257970
- PTPA (protein phosphatase 2 phosphatase activator): part of, IDA PMID:16916641
- FAF1 (Fas associated factor 1): part of, IPI PMID:21645854; NAS PMID:28819009
- MYOD1 (myogenic differentiation 1): part of, IPI PMID:19818707
- PEX26 (peroxisomal biogenesis factor 26): part of, IPI PMID:16257970
- RBBP4 (RB binding protein 4, chromatin remodeling factor): part of, IDA PMID:14609955
- AIRIM (AFG2 interacting ribosome maturation factor): part of, IPI PMID:38554706
- PLAA (phospholipase A2 activating protein): part of, IPI PMID:19887378

Further genes annotated to more specific terms (121):
- ATP6V0A4
- ATP6V1E2
- PBRM1 (polybromo 1)
- MTA2 (metastasis associated 1 family member 2)
- BCL11A (BCL11 transcription factor A)
- SMARCE1 (SWI/SNF related BAF chromatin remodeling complex subunit E1)
- CHD5 (chromodomain helicase DNA binding protein 5)
- SMARCC2 (SWI/SNF related BAF chromatin remodeling complex subunit C2)
- ATP6V0E2
- SMARCC1 (SWI/SNF related BAF chromatin remodeling complex subunit C1)
- EP400 (E1A binding protein p400)
- MBD2 (methyl-CpG binding domain protein 2)
- MTA1 (metastasis associated 1)
- NFRKB (nuclear factor related to kappaB binding protein)
- ATP6V1A
- ATP6V0D2
- EP400P1 (EP400 pseudogene 1)
- SMARCA4
- BAZ1A (bromodomain adjacent to zinc finger domain 1A)
- SMARCD1 (SWI/SNF related BAF chromatin remodeling complex subunit D1)
- CHD4 (chromodomain helicase DNA binding protein 4)
- ATP6V1G3
- ACTL6B (actin like 6B)
- ATP6V1B1
- SMARCA5
- ATP6V1B2
- ARID1A (AT-rich interaction domain 1A)
- VMA22
- INO80E (INO80 complex subunit E)
- ACTB (actin beta)
- BRD7 (bromodomain containing 7)
- LUZP1 (leucine zipper protein 1)
- SS18 (SS18 subunit of BAF chromatin remodeling complex)
- ATP6V0A1
- RUVBL2
- CHRAC1 (chromatin accessibility complex subunit 1)
- BAZ2A (bromodomain adjacent to zinc finger domain 2A)
- INO80C (INO80 complex subunit C)
- DPF2 (double PHD fingers 2)
- BICRA (BRD4 interacting chromatin remodeling complex associated protein)
- ARID1B (AT-rich interaction domain 1B)
- DPF3 (double PHD fingers 3)
- HDAC2 (histone deacetylase 2)
- ATP6V0A2
- ATP6AP1
- ATP6V1C2
- DPF1 (double PHD fingers 1)
- SPAAR (small regulatory polypeptide of amino acid response)
- PHF10 (PHD finger protein 10)
- GATAD2B (GATA zinc finger domain containing 2B)
- YY1AP1 (YY1 associated protein 1)
- ARID2 (AT-rich interaction domain 2)
- ATP6V0D1
- ATP6V1F
- SMARCA2
- UCHL5 (ubiquitin C-terminal hydrolase L5)
- BRD8 (bromodomain containing 8)
- RSF1 (remodeling and spacing factor 1)
- GATAD2A (GATA zinc finger domain containing 2A)
- DEK (DEK proto-oncogene)
- DDX21 (DExD-box helicase 21)
- INO80D (INO80 complex subunit D)
- YY1 (YY1 transcription factor)
- MYBBP1A (MYB binding protein 1a)
- ATP6V1D
- BRD9 (bromodomain containing 9)
- ACTR5 (actin related protein 5)
- TFPT (TCF3 fusion partner)
- ACTR6 (actin related protein 6)
- ATP6V1C1
- KAT5 (lysine acetyltransferase 5)
- ATP6V1G1
- ANP32E (acidic nuclear phosphoprotein 32 family member E)
- MTA3 (metastasis associated 1 family member 3)
- DMAP1 (DNA methyltransferase 1 associated protein 1)
- BCL11B (BCL11 transcription factor B)
- RNASEK (ribonuclease K)
- SMARCD3 (SWI/SNF related BAF chromatin remodeling complex subunit D3)
- ACTL6A (actin like 6A)
- TRRAP (transformation/transcription domain associated protein)
- ERCC6 (ERCC excision repair 6, chromatin remodeling factor)
- ATP6V0B
- HMGXB4 (HMG-box containing 4)
- INO80B (INO80 complex subunit B)
- HDAC1 (histone deacetylase 1)
- POLE3 (DNA polymerase epsilon 3, accessory subunit)
- BCL7B (BAF chromatin remodeling complex subunit BCL7B)
- BICRAL (BICRA like chromatin remodeling complex associated protein)
- ZNHIT1 (zinc finger HIT-type containing 1)
- ATP6AP2
- NCR1 (natural cytotoxicity triggering receptor 1)
- CECR2 (CECR2 histone acetyl-lysine reader)
- RB1 (RB transcriptional corepressor 1)
- ATP6V1E1
- BCL7C (BAF chromatin remodeling complex subunit BCL7C)
- SF3B1 (splicing factor 3b subunit 1)
- CHD3 (chromodomain helicase DNA binding protein 3)
- ATP6V0E1
- ATP6V1H
- ATP6V0C
- CDK2AP1 (cyclin dependent kinase 2 associated protein 1)
- CDK2AP2 (cyclin dependent kinase 2 associated protein 2)
- MYO1C (myosin IC)
- CFDP1 (chromatin remodeling protein CFDP1)
- ATP6V1G2
- SMARCB1 (SWI/SNF related BAF chromatin remodeling complex subunit B1)
- INO80
- BCL7A (BAF chromatin remodeling complex subunit BCL7A)
- ACTR8 (actin related protein 8)
- ING3 (inhibitor of growth family member 3)
- VPS72 (vacuolar protein sorting 72 homolog)
- VMA12
- RUVBL1
- MBD3 (methyl-CpG binding domain protein 3)
- MCRS1 (microspherule protein 1)
- TCIRG1
- SS18L1 (SS18L1 subunit of BAF chromatin remodeling complex)
- BAZ1B (bromodomain adjacent to zinc finger domain 1B)
- SRCAP (Snf2 related CREBBP activator protein)
- BACC1 (BPTF associated chromatin complex component 1)
- SMARCD2 (SWI/SNF related BAF chromatin remodeling complex subunit D2)

GO term: ATPase complex
A protein complex which is capable of ATPase activity.
Identifier: GO:1904949
Parent terms: is a catalytic complex
Child terms with annotated genes: proton-transporting V-type ATPase complex (29); SWI/SNF superfamily-type complex (96)
